altered retromer-mediated pathway
Homo sapiens, Rat Genome Database Pathway Ontology annotations

Alterations in retromer-mediated pathway can affect both the sorting and the export pathways subsequent to sorting. Defects in retromer function have been linked to human conditions such as the neurodegenerative Alzheimer's and Parkinson's diseases.

Identifier: PW:0002431
Parent terms: is a altered endosome export pathway; is a retromer-mediated pathway
Evidence codes: TAS traceable author statement

Genes annotated directly (2):
- VPS35 (VPS35 retromer complex component): TAS PMID:25619244; TAS PMID:25701813
- DNAJC13 (DnaJ heat shock protein family (Hsp40) member C13): TAS PMID:25701813
